Pathway: activin signaling pathway
Species: Homo sapiens
Database: Rat Genome Database Pathway Ontology annotations
Description: Activins are members of the TGF-beta superfamily of growth factors. The pathway plays important roles in embryonic development, inflammation and reproductive biology. Deregulation of activin signaling contributes to a number of pathological conditions.
Identifier: PW:0000331
Parent terms: is a transforming growth factor-beta superfamily mediated signaling pathway; is a signaling pathway pertinent to development
Evidence codes: EXP inferred from experiment; ISO sequence orthology; ISS sequence or structural similarity

Genes annotated directly (8):
- ACVR1 (activin A receptor type 1): EXP from PID; ISS PMID:12770730
- ACVR1B (activin A receptor type 1B): ISO PMID:17040568; ISS PMID:12770730
- ACVR2A (activin A receptor type 2A): ISS PMID:12770730
- ACVR2B (activin A receptor type 2B): ISS PMID:12770730
- ACVRL1 (activin A receptor like type 1): EXP from PID; ISS PMID:12770730
- FKBP1A (FKBP prolyl isomerase 1A): EXP from PID
- SMAD2 (SMAD family member 2): ISS PMID:12770730
- SMAD3 (SMAD family member 3): ISS PMID:12770730
